negative regulation of SMAD protein signal transduction
Drosophila melanogaster, Gene Ontology annotations

Any process that decreases the rate, frequency or extent of the SMAD protein signaling pathway.

Identifier: GO:0060392
Parent terms: is a regulation of SMAD protein signal transduction; is a negative regulation of transmembrane receptor protein serine/threonine kinase signaling pathway; is a negative regulation of intracellular signal transduction
Regulates: negatively regulates SMAD protein signal transduction
Aspect: biological process
Evidence codes: IDA direct assay

Genes annotated directly (1):
- Dad (Daughters against dpp): involved in, IDA PMID:18588885; IDA PMID:9693372
